Organism: Schizosaccharomyces pombe
Source: PomBase single-locus phenotype annotations

Genes whose perturbation gives this phenotype (1):
- msp1 (dynamin family GTPase Msp1): msp1-P300S (amino_acid_mutation, Not assayed or wild type, cell growth assay) PMID:30658998

Further genes annotated to more specific terms (28):
mrp4, pmk1, trz2, ppr3, emr1, cbs2, amk2, mmd1, ssp2, sty1, nda3, vrs2, mrp17, ppr4, php4, bot1, ppr10, atg44, mmb1, pka1, mdm31, dnm1, var1, cem1, tea2,
yta4, ppr6, phb2

Phenotype: normal mitochondrion
A physical cellular phenotype observed in the vegetative growth phase of the life cycle in which the amount, distribution, morphology, or other physical characteristic of the mitochondrion is normal (i.e. indistinguishable from wild type).
Identifier: FYPO:0006034
Synonyms: normal mitochondria; normal mitochondrion during vegetative growth
Parent terms: is a normal subcellular component during vegetative growth
Child terms with annotated genes: normal mitochondrial morphology (26); mitochondria present in normal numbers (1); normal mitochondrial membrane potential (2)
